Organism: Homo sapiens
Source: MSigDB 2026.2.Hs, Human Phenotype Ontology

Members (14):
EDA, EDARADD, EIF4A3, FGFR1, GREM2, IRF6, LRP6, MSX1, NEK1, PAX9, SUMO1, TGFA, WNT10A, WNT10B

Set: HP_AGENESIS_OF_CENTRAL_INCISOR
Agenesis of central incisor. Agenesis of one or more central incisors, i.e., of lower secondary incisor, lower primary incisor, upper secondary incisor, or of upper central primary incisor. [https://orcid.org/0000-0002-9338-3017]
Exact source: HP:0006289
